# RP11-152P17.2

Organism: Homo sapiens
Source: miEAA, NPInter mature

microRNAs (27):
hsa-miR-106a-3p, hsa-miR-146a-3p, hsa-miR-146b-5p, hsa-miR-18a-3p, hsa-miR-18b-5p, hsa-miR-195-3p, hsa-miR-205-5p, hsa-miR-216a-3p, hsa-miR-217-5p, hsa-miR-219a-5p, hsa-miR-25-3p, hsa-miR-300, hsa-miR-3139, hsa-miR-339-5p, hsa-miR-33a-3p, hsa-miR-33b-3p, hsa-miR-342-3p, hsa-miR-367-3p, hsa-miR-3681-3p, hsa-miR-376a-3p, hsa-miR-376b-3p, hsa-miR-377-3p, hsa-miR-381-3p, hsa-miR-409-5p, hsa-miR-7-2-3p,
hsa-miR-7153-5p, hsa-miR-9-5p
